Organism: Rattus norvegicus
Source: miEAA, GO Annotations indirect mature

microRNAs (5):
rno-miR-16-5p, rno-miR-1-3p, rno-miR-34a-5p, rno-miR-182, rno-miR-15b-5p

microRNA set: response to phenylpropanoid (GO:0080184)
